# MCM3

Organism: Saccharomyces cerevisiae
Source: YeastEnrichr library PPI Hubs BioGRID 2018
Set type: interaction partners of the named gene

Genes (69):
ACT1 ADH1 APC1 CDC14 CDC19 CDC28 CDC45 CDC6 CDC7 CDH1 CLB2 CMR1 CSM1 CSM3 CTF4 DBF4 DEF1 DIA2 DPB11 ENO2 FUS3 HHT1 HHT2 IME2 IPI3
ISW1 MCM10 MCM2 MCM3 MCM4 MCM5 MCM6 MCM7 MCMBP MMS22 MPT5 MRC1 ORC1 ORC2 PDC1 PMP1 POL1 PSF1 PSF2 PSF3 PTK2 PUF2 RFA1 RVB1 RVB2
SBP1 SEC21 SEC26 SIR2 SKM1 SLD2 SLD3 SLD5 SPT10 SSA2 SSB1 SSB2 SWA2 TAH11 TOF1 TPK1 YEF3 YHR033W YTA7
